Gene set: PMC9151003-OMCL2022-5687238.pdf-8-TP53 TP53
Species: Homo sapiens
Database: Enrichr library Rummagene transcription factors
Study: PMC9151003
Set type: gene sets mined from supplementary tables of open-access papers
Resource: https://rummagene.com/

Genes (18):
- AHNAK2 (AHNAK nucleoprotein 2)
- APC (APC regulator of Wnt signaling pathway)
- ATRX (ATRX chromatin remodeler)
- CACNA1H (calcium voltage-gated channel subunit alpha1 H)
- CSMD1 (CUB and Sushi multiple domains 1)
- DMD (dystrophin)
- DNAH5 (dynein axonemal heavy chain 5)
- LRP1 (LDL receptor related protein 1)
- LRP2 (LDL receptor related protein 2)
- MUC16 (mucin 16, cell surface associated)
- MUC5B (mucin 5B, oligomeric mucus/gel-forming)
- PCLO (piccolo presynaptic cytomatrix protein)
- RB1 (RB transcriptional corepressor 1)
- RYR1 (ryanodine receptor 1)
- SCN2A (sodium voltage-gated channel alpha subunit 2)
- SYNE1 (spectrin repeat containing nuclear envelope protein 1)
- TTN (titin)
- USH2A (usherin)
